Organism: Homo sapiens
Source: Harmonizome dataset COSMIC Cell Line Gene CNV Profiles
Set type: cell line
Association: gene-cell line associations by copy number variation of gene across cell lines
Measurement: copy number variation by microarray

Low copy number (6):
GSTM1, RHD, PSG5, PSG6, PSG4, LOC284344

Set: OCI-AML3
Human acute myeloid leukemia cell line; established from the peripheral blood of a 57-year-old man with acute myeloid leukemia. (BRENDA Tissue and Enzyme Source Ontology, BTO_0004620)
